GUUUUGC
Rattus norvegicus, miEAA, miRBase Seed family mature

microRNAs (2):
- rno-miR-19b-2-5p
- rno-miR-19b-1-5p
